Organism: Mus musculus
Source: miEAA, GO Annotations mature

microRNAs (1):
mmu-miR-34a-5p

microRNA set: positive regulation of transforming growth factor beta production (GO:0071636)
